MUC21
Homo sapiens, miEAA, miRTarBase mature

microRNAs (17):
- hsa-miR-92a-3p
- hsa-miR-25-3p
- hsa-miR-548f-5p
- hsa-miR-767-5p
- hsa-miR-17-5p
- hsa-miR-92b-3p
- hsa-miR-32-5p
- hsa-miR-548x-5p
- hsa-miR-548aw
- hsa-miR-500a-3p
- hsa-miR-548aj-5p
- hsa-miR-363-3p
- hsa-miR-1323
- hsa-miR-1468-3p
- hsa-miR-367-3p
- hsa-miR-548g-5p
- hsa-miR-548o-3p
